Set: Back Pain
Species: Homo sapiens
Database: Enrichr library DisGeNET
Set type: genes associated with a disease
Resource: https://www.disgenet.org

Genes (18):
ACE, ATP7B, BRCA1, BRCA2, CDKN2A, FHL1, HGD, KRAS, PALB2, PALLD, PLAT, PRKCSH, SEC63, SMAD4, SPARC, TP53, VANGL1, VCP
